Organism: Macaca mulatta
Source: Gene Ontology annotations
Aspect: molecular function
Evidence codes: IBA biological aspect of ancestor; IEA electronic annotation

Genes annotated directly (4):
- SLC38A5 (solute carrier family 38 member 5): enables, IEA
- SLC38A9 (solute carrier family 38 member 9): enables, IEA
- SLC38A3 (solute carrier family 38 member 3): enables, IBA; IEA
- SLC38A7 (solute carrier family 38 member 7): enables, IBA

GO term: L-asparagine transmembrane transporter activity
Enables the transfer of L-asparagine from one side of a membrane to the other. L-asparagine is the L-enantiomer of alpha-aminosuccinamic acid.
Identifier: GO:0015182
Parent terms: is a neutral L-amino acid transmembrane transporter activity; is a L-amino acid transmembrane transporter activity
Child terms with annotated genes: L-asparagine, sodium:proton antiporter activity (1); L-asparagine:sodium symporter activity (1)
